Organism: Homo sapiens
Source: GTRD 20.06 (part 6 of 9)
Method: at least one ChIP-seq meta-cluster of the factor in the promoter, -1000 to +100 bp from the transcription start site

Bound genes, continued:
TCTN2, ZNF667, SEC61A1, C1orf21, POFUT3, ADD3-AS1, ENSG00000255966, IGLV7-46, MED31, CPAP, LRP2BP, AC007731.3, WASL, C11orf42, MOCS1, AC135371.1, TMEM250, ENSG00000233664, CFAP251, POLH, TRDMT1, LOC105372424, CAVIN3, THYN1, ERI1,
ENSG00000252569, HEXA, TRAPPC1, ENSG00000247199, LINC02790, KRT79, NDST3, IL11, ENSG00000249240, ENSG00000258611, F5, IL13RA2, DUT, RTBDN-AS1, SLTM, ENSG00000146147, CLASRP, ENSG00000250362, LDHD, SLFN5, SPEN, ENSG00000257921, ENSG00000244490, SPCS2, SLC25A10,
FKBP3, ENSG00000279199, ENSG00000233270, AC016876.3, SETDB1, CHD1L, DEDD2, RN7SL454P, ENSG00000246334, CD300LB, YWHAG, AC100791.1, CD63-AS1, PREP, HYOU1-AS1, LHFPL4, ZNF449, OTUD3, IQSEC2, TOP6BL, HEBP1, MS4A6A, TTC21A, MRPL33, NMUR1,
MIR1249, SURF6, ENSG00000261760, PGLS-DT, CTDSPL2, CDK2, MIR1268B, TMEM82, ABCB10, SPDEF, RAPGEF6, AC025283.2, AL121672.1, ST3GAL6, TMEM70, SNRNP35, SEPTIN7P1, FOXK1, HES6, PRMT7, KHDC1-AS1, CACYBP, PGR, LINC02159, MAPK8,
ADGRF1, AP000255.1, LINC01124, ENSG00000229931, LOC100422640, CAPS2, SIRT3, CUZD1, ALG2, ADRA2C, MBD2, AC079336.1, PYROXD1, ENSG00000228616, LINC02323, RCBTB1, CIRSR, LOC124900460, RPL7P30, MYT1, NFKBIZ, SMIM1, TMEM175, SIPA1L1, MIR3945HG,
ENSG00000233529, GNPTG, DENND5A, ARL10, ENSG00000239445, AC117383.1, HYDIN, REV3L, EWSR1P2, AC005828.3, AC093424.1, UTP14A, STX18, PEA15, PSMB6, PLEKHG1, DNA2, FLRT3, ENSG00000275038, ENSG00000229228, MT-TG, ENSG00000274322, ARID3B, TIFA, LINC00996,
ENSG00000255144, CCR10, ENSG00000267145, TMEM167B, PPP4R2, ENSG00000259665, TUBB6, ENSG00000272269, NDUFC2, CPVL, AC006460.1, ENSG00000249776, ADGRL1-AS1, ENSG00000234690, ENSG00000248539, NSRP1P1, SAMD11, PPFIA3, SLC5A4P1, AC092958.2, CTAGE13P, UTP18, SLC25A20, TMEM269, RNU6-182P,
RPA2, RHEBL1, TGFBR3L, LOC124900212, MAP3K12, ENSG00000105889, ENSG00000237499, MICA, ENSG00000228098, LUM, AC025176.1, AF121898.1, LINC02106, FNDC11, FCF1, NIF3L1, AL133372.3, CFH, AC087521.1, EPC1, ENSG00000182621, SMO, STING1, NEK8, EFNA1,
AC078850.2, MRPL21, C10orf95-AS1, MRE11, PCM1, MTFP1, TNFRSF17, C5AR2, TRHDE, DENR, GRM8, CREG2, EBF1, SPATS2L, MIR31HG, PAPSS1, KLHDC3, EXOSC9, RNA5SP449, DMTF1, ZNF670-ZNF695, ATF6B, PHC2, SYNE1, ENSG00000259984,
DCUN1D2, AL157400.4, TMEM266, ENSG00000268486, MARCHF8, AC099542.1, RNU6-20P, YES1, ENSG00000254348, PPP1R9A, ENSG00000266561, TAF6, LOC102723838, PPM1K-DT, ENSG00000276470, WDR82, CNNM4, SYCN, ENSG00000176510, B4GAT1, KRT15, DPEP2, THUMPD3-AS1, ZBBX, AC015712.1,
ENSG00000219622, ALDH7A1, ENSG00000265008, AMN1-AS1, TMEM140, HACL1, ENSG00000254929, MRPL45, MTND4P25, ARPC1B, ZNF20, AC130324.3, CFDP1, PIWIL4, ENSG00000283563, RN7SL269P, KIAA1614, AP003064.2, RN7SL47P, FALEC, KCNC4-DT, RANBP3L, KIAA1958, TTC39B, SLC35E4,
TBC1D23, PTPN4, NNMT, RGL2, AGTRAP, SSPOP, ELL, A2M-AS1, CERS2, ATXN2L, JAM3, SUFU, CHCHD5, SMYD3-AS1, SEPTIN9-DT, ATP5MC1, ENSG00000255723, IAH1, AC021422.1, KLHL13, CPNE3, USP39, LHX1-DT, AC027682.3, CNN3,
ENSG00000255111, KCTD3, ACOT8, DNAI7, AC010997.3, HMGN3, AC022467.1, PAQR9-AS1, ENSG00000259338, DOLK, TMTC1, TRAF3IP2, ENSG00000283263, ENSG00000267924, GORASP1, EVL, THOC3, CHST6, GDPD5, FANCG, MORN3, FUT6, LINC01409, AL390816.2, CDH6,
PAN2, LOC124906194, DHRS4, EPB41L3, RUFY3, DMBT1, LOC101927344, MLEC, SEC14L2, TXNL1, ANO7, ENSG00000249216, UGT2B11-AS1, CHP1, LINC02620, HLTF-AS1, SHD, CHDH, USP27X-DT, RNA5SP152, AC073864.1, ENSG00000280132, KIF1C, KIFC2, UBE2L6,
ENSG00000267519, AC068672.1, RIOK3, ENSG00000236691, ZBTB17, ENSG00000283549, TMEM204, AL157400.5, JKAMP, AC105206.1, LINC00710, ENSG00000240489, AC020978.4, TXK, KBTBD11-AS1, Z98752.1, SPEF1, LRRC53, AC109462.1, ZNRF3, ADAM17, MIR3659HG, NR1D1, TMIE, LRRC14,
POP1, NPY6R, RPL37A-DT, NMI, CAPN12, RARS1, AC004908.2, RNA5SP160, ZC3HAV1, TAF6L, RBM12B, FHOD1, CHAF1B, MT1X, PIP4K2A, ENSG00000242308, RPS2P49, RGS3, ADGRG2, ENSG00000259121, PINK1, SNHG19, FAM149A, B4GAT1-DT, CDC25C,
RAB8A, SDHAF3, AC005005.3, DDX11-AS1, LINC00682, ETV1, ENSG00000235655, ADAMTS14, ZNF652, RAB6C-AS1, RPS7P3, ENSG00000256825, ENSG00000178636, IMPDH2, POLR2H, GABARAPL2, ANKUB1, ARHGAP4, LOC105375341, SP7, MAPK8IP1, AC104532.2, USP43, PBX1-AS1, AL157371.1,
MTRR, LINC02356, CCDC159, ASTN2, PTPN23-DT, ARHGEF3, AL139120.1, FBXW9, RPL21P65, TSC1, SERTAD3-AS1, ENSG00000273154, ELK4, CDPF1, MEPCE, DKFZP434A062, UBN1, OR13D2P, ENSG00000178457, CD55, AC021146.12, LHFPL2, OAZ2, SNAPC2, LOC105374308,
RNU6-796P, RPL4P6, SLC9C2, STARD13, PEX1, SCLT1, ENSG00000266969, HMGB3P22, LINC01101, RAB6B, HMGN4, LINC02593, SHROOM3, RBP4, AC026124.2, RNA5SP183, ARSI, GABPB1, AL133268.3, STEAP1, ENSG00000254223, LOC124900539, TEC, CHRNA4, ZFAND2A,
DEFB126, DNTTIP2, SLC25A30, PLA2G4C-AS1, RCC1, MCM3AP, TMED4, GSTCD-AS1, EPSTI1, PAOX, ENSG00000242444, ARHGAP27P1-BPTFP1-KPNA2P3, SHF, ENSG00000232848, ENSG00000273345, UCP2, NRN1L, GFPT2, RPE65, ENSG00000272772, MIR1915HG, PPP1R15B, SLC51B, AP000233.1, MBOAT2,
RNU7-21P, CCDC154, SLC38A4-AS1, PRXL2C, ENSG00000238132, ZBTB21, AC008264.2, ENSG00000253172, HIBCH, EFCAB5, ATF7, RASGRP3, EDEM2, EXOC4, ENSG00000278918, SDK1, SHOC1, TBR1, TSR1, TARS3, ENSG00000268070, LOC124904812, RNF139, RN7SL62P, POU4F1,
EMSY, ABCC1, KAT8, GTPBP1, ITGB1-DT, AL590666.1, BBIP1, BTK, AL109610.1, ZNF765, LDLRAD4-AS1, ENSG00000232238, CANT1, ENSG00000267299, MARCHF6, AC243965.2, SEM1, RAB36, SNED1, LAMC2, OR8B6P, RNASEL, WDR46, AQP6, ZNF114,
ENSG00000235020, LMNB1-DT, ZNF467, XPNPEP3, ARHGAP42, CPD, AL355994.3, LOC124906348, MFAP3, ENSG00000261423, HIKESHI, ADCK1, PCBD1, SUDS3, RNU7-57P, LINC01870, ENSG00000255145, AL158207.2, PTPRN2, TPSP2, RAPGEF2, CRAT37, ENSG00000263846, TFIP11-DT, DENND4A,
AGBL4, WDR86, ENSG00000231648, FGGY, MCAM, TMBIM6, LOC101927769, SNORD42B, ENSG00000279174, SLC25A39, ANKRD13A, RPP14, ENSG00000218596, HYLS1, AC092807.3, RN7SL814P, PSEN1, SLC38A10, ENSG00000214812, ENSG00000233044, CYREN, MPPED2, HECTD3, RNPC3P1, CHERP,
AC254633.1, PBDC1, ENSG00000279619, SUCLG1, IGHV1-45, PPP3R2, KRT18P67, GUF1, AC084346.1, MFN2, LINC02833, SDC3, MAGI2, SOCS7, ENSG00000233509, TRBV7-5, AP000282.1, EIF1AX, SP9, NSUN5, NPSR1, DKK3, ENSG00000228265, CCDC169, SCIN,
LOC101927609, DEFB125, KRT8P52, C8orf33, HPS5, ENSG00000253258, AC011479.3, FARP2, BMP7, ZNF572, ERGIC1, AEN, NINL, FAM162A, ENSG00000257935, EIF4H, NUCKS1, AC093074.1, AC010976.1, ENSG00000258018, CAMSAP3, ENSG00000187589, ENSG00000248928, SAT1-DT, TMEM9B,
RMDN1, TRMT1L, RNF223, RNU6-599P, ALAS1, AC005381.1, PPP1R13L, MIR3142, CXXC4, ARL4A, TRAM1, ENSG00000236953, CENPP, ENSG00000279809, EPHX2, APPL2, PACRG-AS1, TOMM6, COL6A5, LINC01115, MTND3P6, ENSG00000256464, C16orf54, MIR4757, AC027373.1,
VAPA, RNU6-1128P, RBBP4, ENSG00000234568, PSMG2, ENSG00000255427, LRRC37A16P, APBB3, EXOSC1, AC021016.3, MIR4446, DAB2, MKRN7P, AGAP4, MIR6828, ENSG00000258120, GRM2, SETDB2, AC005776.2, DNAJC13, NSD1, MTMR10, RAB11FIP2, BTBD10, UNC80,
KLB, RND1, SDCBPP3, ENSG00000275801, ENSG00000270423, AC012313.7, ENSG00000227179, CENPA, TANK, SHMT1, DPCD, PDHB, ARHGEF18, RNU4-2, ZNF475, AL590302.1, RELB, OCIAD1, ADAM32, PFKFB3-AS1, LINC03082, MAPT, RGS6, LOXL3, ENSG00000279581,
ENSG00000279591, LOC101928401, AC009309.1, RCBTB2, EWSR1, KLHL24, IGFL4, ABHD18, PCBP1, AC008676.1, AC016405.1, MTERF2, PDCD6, PSMA6, MGST2, ENSG00000274647, CDK17, MIR6892, ITGA1, RGR, MIR5687, GLUD1P2, RPL29, PPP1R14C, MYL6,
UGCG, PCNT, POFUT1, ATP7B, TMEM121, IFNAR1, AC019131.1, SLC35E1, MYO9A, CDK5RAP1, SNX32, DIO2, CEP41, FAIM, CCNF, MMADHC, HACD1, UNKL, LRRC75B, ENSG00000255965, H3-3B, SOX4, SFRP4, AC015849.3, ENSG00000283580,
AC009804.2, INO80D, KCTD5, GTF2IP12, FBXO27, STK32C, ENSG00000254067, LOC105369147, ZNF681, LRSAM1, MPZL1, CANX, ENSG00000250705, RPSAP65, IGFBP6, KATNBL1, ENSG00000236860, GRK4, C3orf80, ENSG00000276563, GTSF1, MMP2, AC092747.1, ZDBF2, PPEF1,
KIF20B, SLC22A17, DHX30, RAET1G, ENSG00000276397, COPS3, RNU6-391P, RNF6, C1GALT1, ENSG00000257303, DDX11L5, LAMTOR2, ENSG00000257355, GP6, AC051649.1, ESCO1, ZNF669, ANKRD42-DT, AP001178.3, NDOR1, UPK3A, EXOSC6, ENSG00000278966, MRPL17, PLXND1,
PUM3, EIF3LP1, ARL3, ENSG00000227201, CARD14, PLIN2, FAM241B, MARCHF10-AS1, LRFN1, MCPH1, IRF2BPL, SNX7, MTG2, RWDD2B, PIANP, TELO2, AC127024.3, AL591719.2, RNU6-588P, ZNF718, CKLF-CMTM1, ENSG00000253666, TLN2, SH3GLB1, ABCA5,
KRT223P, WWC3, ENSG00000254042, LOC124904701, SLC25A13, RNU6-1231P, URGCP-MRPS24, LOC105375851, EIF2B1, NPAP1P4, LOC101928618, ENSG00000250600, ALDOA, LENEP, MRPL11, AC117498.1, PEX16, MIR6876, DYNC2H1, PSENEN, NIFKP9, AL357127.1, AL513122.2, ADI1, ENSG00000244193,
MIR7848, AL162391.1, ENSG00000224656, SPECC1L-ADORA2A, FST, RCC2-AS1, GOLPH3L, TP53INP1, FRY, RAD9A, PYCARD, ZHX2, OTX1, CLHC1, KRT18P18, TYRP1, ATP2B4, FBXW7, COL9A3, PPM1K, ISY1, LINC02280, AP000786.1, BPIFA4P, TTC28-AS1,
DUSP1, ADAMTSL2, ENSG00000226577, POGLUT3, MGME1, MIR8074, MIR6083, TRAK1, ERI3, SECISBP2, ZNF605, GALC, AC091826.2, RNU6-450P, ENSG00000267552, PDHX, RNA5SP157, LSS, PARG, OSBPL7, DTWD2, CD2BP2, AXIN2, ENSG00000231739, USF2,
ENSG00000251209, PAQR4, AP003680.1, GRHL2, ENSG00000235182, ZNF559-ZNF177, OTOF, ENSG00000242136, KCNG3, DDAH2, ZBTB20, FXR1, ENSG00000271284, ARL2, ZBED5, AC011120.1, TAX1BP1, ENSG00000251489, MPPE1P2, TNFSF18, ENSG00000258691, SLC4A5, ENSG00000273851, PABIR2, ERO1B,
AC100830.2, PPP6R3, LYPLA2, DUSP13B, SFMBT1, ECRG4, STRADB, OR6P1, ATOSA, ACLY, JMY, ATP5MFP1, WDR45B, UGGT2, CDYL-AS1, OGFRL1, UBE2K, SACK1G, TMEM109-DT, MYCBP2, GNA13, RN7SL2, NME2, HNRNPLL, NFAT5,
RNU6-518P, MIR6068, MCM9, GLP1R, TMEM54, MACROD2, AC008406.2, NOTCH3, AC068473.5, ENSG00000257818, ENSG00000279127, CD72, SCAP, KIAA2013P1, AL355483.1, ENSG00000269711, EML2-AS1, GIPC1, ZNF776, CYP4B1, BZW1-AS1, RNF181, FOXJ1, GPANK1, TP53TG5,
SHKBP1, AC009975.2, ENSG00000270400, PRKAR1B, ENSG00000280184, ANO1, ENSG00000232065, ZNF570, SLC40A1, RASGEF1B, H2BC18, ARHGAP45, C7orf25, LINC00345, TPR, HACE1, AARS1, EMP2, GIRGL, MSRA, AC091979.2, GPR160, ZNF385A, PCMTD1, RBM28,
LOC101928525, RNU6-161P, ABITRAM, JTB-DT, BX323046.1, ENSG00000225039, RN7SL3, LINC02328, IMP3P2, PCGF3, OSER1-DT, BCL10, ZC3H3, ENSG00000272741, APBA2, ENSG00000272273, PDZD2, ENSG00000268564, SCG3, PRKDC, MIR6076, ADNP-AS1, VWA3A, ZFYVE26, ZMYM1,
ENSG00000281641, SYNGR2, SLC71A1, LINC00491, CASC11, AC012306.2, AL035696.1, VPS45, TP53, UBAP1, ENSG00000263063, PKD2L2, TSTD2, CHD3, LOC100132078, CLDN14-AS1, ABHD10, ENOPH1, ENSG00000238150, HAPLN1, ENSG00000213209, ENSG00000253481, CIDEC, SCAMP1-AS1, CYP2U1-AS1,
MELTF-AS1, PTCD1, NUBPL, C4orf33, NHP2, ENSG00000164616, ENSG00000258896, INPP5J, N4BP3, PKP1, APOB, ENSG00000232412, PVT1, ZNF181, CLEC18C, AC004466.2, RNU6-1154P, ITGB3, TOB2, LINC00896, GANC, AC067751.1, MAP1A, ZNF251, SEPHS1,
ENSG00000260281, REST, ENSG00000279834, AC114489.1, AC104389.2, CCDC171, SLC37A2, ZDHHC2, ATP6V0D1, AK5, SPRED3, GATA6-AS1, PPIL6, AL133260.2, ENSG00000280444, ATAD3B, ENSG00000257905, AC073389.1, SNHG1, RNU6-729P, AC092468.1, ENSG00000212978, RN7SL644P, CFAP36, SREBF1,
HSF2, ZNF207, ATL1, AC068389.2, AC090772.1, WDTC1, FRMD8, ENSG00000279152, ANKDD1B, ENSG00000265257, TRAF6, AP2A1, HAND2-AS1, EMC2, ENSG00000244480, ENSG00000261226, MIR6508, BMERB1, AC090115.1, ZNF524, AL137024.1, TIGD6, TSR3, RRAGA, WDR31,
RHBDD2, ATG101, PSMD10, EMG1, ENSG00000237453, PLCD4, CHKB-CPT1B, ENSG00000228238, BRPF3, SEC22B, AL031274.1, FAAP24, ZNF484, C8orf34, RNF183, GPATCH3, MHENCR, AC013565.3, AGPS, LUCAT1, CXCL3, FRG1JP, WDR6, LRP6, LOC105375623,
CFAP65-AS1, ESAM, IL17RB, GLMN, SPINK7, LINC01629, MIAT, WDR11, ENSG00000259269, COMMD2, AC083801.2, RNF13, PML, COL16A1, LPP, FAAP100, CHCHD7, PYDC2, ARMH3, GPR179, RNF224, U47924.2, AL049552.1, SLC9A1, LINC01909,
ZNF142, AC083900.1, TLCD5, LAMB3, ZNF213, SCUBE1-AS1, FXN, FCRLB, PLK1, ATOH1, AC134349.1, CD3D, DGCR8, SLC4A2, DLX6, GAN, ADAR, ENSG00000258311, CT66, CASP8AP2, ENSG00000229473, POLR2L, P4HA2-AS1, ENSG00000277112, SNORD45A,
LRRC61, AL160271.2, ENSG00000273015, LGMN, ZNHIT6, LINC01089, ENSG00000229782, NCAPG, H2AC13, DHX32, AIF1L, ENSG00000233871, TNNT1, AC005789.1, ZNF793-AS1, MILIP, ABCC3, GLRA1, CLPSL2, SNORD116-25, TNFRSF12A, GEMIN7, PSEN2, DDC-AS1, PTPN1,
ZNF653, TRAPPC2, TGFBRAP1, MIR633, SPATA31G1, DNAJC25, NOTUM, LOC105376944, MEI1, HOXA6, ENSG00000268400, CYCS, GDF15, PDCD2, ENSG00000273674, ENSG00000250576, IFT172, KANK1, ENSG00000257345, AC004803.1, RFPL3S, ENSG00000251583, TPI1, ENSG00000276685, ARPC4-TTLL3,
PRR16, PRMT9, WDR35, BRMS1, B3GALT6, SNX30, CARNMT1, EPB42, SMIM26, SHANK2, ZNF230, C1orf141, CCBE1, ACSM3, GSTO2, ACOT11, ASPHD1, SYBU, FOXM1, LINC00564, PSMF1, LINC01465, DFFA, ENSG00000249421, H1-6,
ENSG00000200895, HCG18, RPL37P6, EIF2B4, TRPM8, AL691403.2, IMP4, PTPRK, ACTR8, RIMBP2, TBK1, ZSCAN29, SMU1, APP-DT, LINC02971, ENSG00000216331, HBP1, EVPLL, ENSG00000266904, COMTD1, SNRPA1, SRSF2, CCDC183-AS1, AL139246.4, LDLRAP1,
NAIP, TXNL4A, SLC16A9, NDP-AS1, CARMIL1, ENSG00000266673, WTAP, H2BC14, PKN3, SLC39A7, ENSG00000261054, DNAAF11, OR5AK3P, PYGL, RDM1P5, USP2-AS1, UBE2D2, ENSG00000270607, RNU6-728P, MIR3163, FAM227B, PPP3CA-DT, ECH1, MAP3K13, GPATCH2L,
SLC10A7, MRPS17, HEXA-AS1, RN7SL636P, IL1RN, ACADSB, TMEM74B, DGKG, NRROS, ENSG00000271714, GALNT17, AHCY, PRDM10-DT, SLC71A3P, AADACL2, HOXC13, ENSG00000225808, CNOT8, CFAP99, RN7SL333P, SLC39A9, SPIRE2, H2AC17, KIAA0232, LOC100128362,
BLCAP, ENSG00000261884, ENSG00000226683, TBCK, MYNN, ENSG00000280338, ENSG00000259709, MROH5, NUDCD3, RSU1, RUMY1, ZNF619, DEDD, THAP9, TRAPPC4, STAMBPL1, AC005618.3, ST8SIA4, ENSG00000259132, ENSG00000258674, AC114803.1, APOBEC3G, SEC24C, MELK, C11orf71,
CCDC97, ENSG00000230690, AC068189.1, ENSG00000254692, CPNE2, AC104564.4, ENSG00000229421, MZB1, GARS1, MIR5692C1, ENSG00000214796, ENSG00000197943, AC024451.4, MRFAP1L1, SOCS2-AS1, PPTC7, AP003306.2, AK7, PNPO, CHPF2, NUDC, SLC9A3-OT1, LOC105374974, TAF2, HYAL1,
SNORD59A, DCAF5, ENSG00000256966, FLYWCH1P1, ZNF219, TSC22D2, ARHGAP29, ENSG00000236274, ENSG00000253683, MGAT1, RAB13, TFIP11, ADARB2-AS1, ACOT2, VDAC1P13, AL355490.2, ENSG00000279446, AMOTL1, NDUFB3, AC118553.1, IDS, ENSG00000151327, PODXL2, GNPNAT1, DHDH,
MYOM1, NAPG, ENSG00000255234, PCLAF, UTP15, NMD3, OR52B5P, SAXO1, TFAP2A, SDR16C5, AL512283.1, TOM1L1, MAGEF1, BAZ2B, SNX4, DROSHA, LIN7A, FMO4, BHLHA15, MOCS3, VPS13A, ENSG00000214826, RAD51AP1, AL135818.1, TMEM72,
ENSG00000250770, OR10Y1P, CERCAM, MRM3, BTBD6, SUMO2P13, AC079949.1, ENSG00000267598, FASTKD2, ISLR2, PPARGC1B, TM9SF1, ENSG00000255182, CDRT15P3, NOTCH1, B3GNT4, LOC128071543, LIMCH1, BDKRB2, AC087277.2, TRIP12, POLR3K, UTP6, ULBP3, CLEC11A,
ZNF555, SPIDR, SBK1, FLJ33534, NBDY, ENSG00000233836, PSORS1C1, TOX2, ENSG00000229140, INSIG1, RPL9P3, THAP7-AS1, RIBC1, COPS9, ENSG00000260837, GALK1, ENSG00000272162, ENSG00000282381, ENSG00000224761, DPF2, MIR27A, MTFMT, ORM1, ENSG00000257379, KLHL41,
EZR, RAET1K, ENSG00000231529, ENSG00000227911, ENSG00000236869, ENSG00000267375, NDUFAF5, KSR2, DNAJC14, BNIP1, DARS2, AKAP7, AP001094.1, AC005229.4, AC012464.3, SPPL2C, LINC01972, HIF1A-AS3, TMX1, AC025165.4, DDB1, LOC124900476, KCNK3, ENSG00000263648, STARD8,
LOC124906892, GINS2, RUSF1, GRP, LINC02210-CRHR1, ENSG00000240974, SIAH2, ENSG00000251495, OPRD1, SNORD46, ASB4, AC009133.2, ADAMTS9-AS2, CDH8-AS1, TMEM229A, RPS18P7, AC004870.4, TNFRSF10A-DT, HNRNPH1, EIF4A2, ENSG00000186369, ZSCAN32, MIRLET7IHG, CAB39, ITFG2,
ENSG00000236153, RNFT2, ENSG00000214999, PPP1CC, MIR5696, DNAJC5B, WDR33, TCTN1, MT-CYB, MRPS2, CCDC170, RN7SKP132, HELB, NIPBL, TBCC, GIMAP6, LMTK3, SUPT4H1, BPNT1, AC007881.2, FABP5P3, DNM1L, GSDMD, ENSG00000261029, ENSG00000249741,
HNRNPA1, RTL10, H2BC3, ABHD4, RNASEH2B, CEND1, SLC2A14, RSPRY1, OLFML3, LDHBP1, KAT2B, CNTN1, MIR6881, RECQL5, ALKBH8, YY1AP1, AC010333.3, ENSG00000225387, ZKSCAN2, POLR2B, MCM8-AS1, OR10K2, ENSG00000263798, LIPI, ABTB3,
SUN1, ENSG00000250767, ZC3H7A, LINC02331, ZNF804B, LINC00486, HDAC11, TMUB1, LIN28B-AS1, NANOS1, AGXT, LINC00304, KLHL9, PRRC1, CCDC63, ARFGEF2, FBN1-DT, WT1, CTDP1, EPPK1, ENSG00000259522, SCAND1, ENSG00000206549, KRT42P, ENSG00000277509,
PIPOX, TENT5C-DT, HAPLN2, ENSG00000267282, LINC02421, RNU7-143P, EXOSC3, INTS10, TOR2A, AC135782.3, ENSG00000261459, PKP2, KLK4, SIGLECL1, PURA, ENSG00000273654, BSX, ING4, AP001619.1, ENSG00000269021, L3MBTL1, KATNAL2, ATP5IF1, PRKAG1, LVRN,
TMEM106C, TIGD1, CCNJL, OR1H1P, NXNL2, LILRA2, MTCO1P15, MRPL32, TIRAP-AS1, EGR4, TVP23C, SLC25A11, MT-ND1, ENSG00000234509, TLX2, TRG-AS1, SLC7A11, ENSG00000205018, ANP32E, FBXO5, AC244517.1, KIFC1, ALDH3B1, AC137834.2, ENSG00000278217,
ENSG00000228506, LINC02987, STBD1, GPKOW, AL136361.1, AL589684.1, AC006483.2, TMEM115, MS4A4E, TGILR, AC005757.1, ENSG00000249539, ENSG00000227371, CYB561, PSMC6, RAB3D, ASCL2, RNU4ATAC18P, CDC7, TAF8, KATNA1, S100P, DAB2IP, TTC9C, NUDCD2,
ENSG00000260846, GPATCH2, ZNF536, ENSG00000228804, AC093249.2, SATB2-AS1, STK17A, METTL6, LOC124900536, ENSG00000245322, PNPLA5, SNORA74C-1, ENSG00000280331, ENSG00000273812, ENSG00000203546, ENSG00000244158, FOXO3, ENSG00000278773, ATP5MF, PDCD4, PDSS1, ENSG00000111850, TATDN3, MAP7, MIR5700,
SLCO5A1, TXNDC5, MIR199A2, ENSG00000254854, APPL1, POLR3B, CLN8-AS1, TTPAL, SF3A2, SORD, USP21, AC137590.2, DYNC1I1, CLSTN2-AS1, RACGAP1, FAM209A, ZNF189, RPS4X, CHCHD3, CCZ1P1, AL513324.1, CEP290, HELZ2, MYBL1, TJP3,
KAT6B, QPCTL, ENSG00000183663, SPMIP2, ENSG00000262708, LNP1, MIR4672, AC090589.2, MCIDAS, H1-10, BFAR, KLHL25, RNF44, ENSG00000280088, ZFYVE21, LGALS8, MIR300, UBE2N, CNTN5, ENSG00000234678, MIR4492, SNHG4, SBDS, AC090617.2, ENSG00000282827,
ENSG00000279412, ENSG00000254897, PDCD11, CPEB1, KRT8P12, MASP2, SLC41A3, LOC124902333, BCAS3, ENSG00000220326, RPL18AP14, MED25, AC017100.1, ENSG00000258633, PTK2B, UBE2R2, PRIMPOL, HARS1, LOC105371200, SF3B5, ENSG00000254893, LGI1, PIDD1, ENSG00000249245, XPNPEP1,
ENSG00000251215, ENSG00000229539, MFNG, MMP11, GPR157, AL136099.1, MARS2, ZNF180, ALKBH7, APEH, OR2AT4, RBM23, LOC105373757, PVRIG, EMP1, PLXDC2, ATP6V0E1, ZKSCAN8P2, MIR4754, AP000477.1, SLFN11, TLR4, GLTPD2, ENSG00000258677, LAPTM5,
ZFHX3-AS1, ADNP, ENSG00000255093, ENSG00000238199, SNX15, AC021594.1, LOC101929270, ZNF503-AS2, TMEM37, TOM1, ABCA17P, ENSG00000234771, AL355075.4, HBEGF, PSMC3, ENOX1, RPL7AP4, INSRR, POLR1F, LOC105372710, GPI, DIS3, DRD4, ABCF3, LINC02683,
CSH1, HOOK2, AC124319.1, RNF168, CATIP-AS1, SLC39A10, ZNF688, RAB3GAP1, KBTBD11, OR51F3P, CBX5, NDFIP2-AS1, ENSG00000259867, MOB1A, RN7SKP111, PPIC, SMARCD1, ENSG00000270275, CTIF, PRKRIP1, PPP1R27, PRAC1, H1-9P, CTSO, ENSG00000258316,
SLC29A2, AC008738.1, ORC5, RTF1, MGAT3, AL356309.1, PGBD1, LOC100420052, ENSG00000237005, RNY4P25, LINC00536, CIBAR1, CKAP5, LINC01162, FUT4, SMARCAD1-DT, ADGRL2, TRAPPC11, AHI1, KIF18A, LRRC73, PRKAR2A-AS1, GPR37, MTDH, SCLY,
FAM110B, MIR4418, ST6GALNAC4P1, TMX2, MIR126, LRCH4, OGFOD2, LINC01234, KMT5A, AC006116.6, MIR6737, ATP5F1C, SUGT1P3, HEY2-AS1, IFT43, PSMD4, GSTM4, MIR4999, MIR6771, RGS8, LINC02200, LYPD5, AC034198.2, DHCR24, RPS6KA5,
EPCAM, PTGR2, FANCL, APOL1, ST18, BCL7B, PRSS27, TIPE2, DOCK2, RANGRF, MAN1A1, WT1-AS, ENSG00000215785, AC079949.2, MRAP2, TBC1D1, DTX1, CPSF3, ENSG00000198106, PTS, AC124290.2, MIR4482, TPT1, KPNA6, PPIAP51,
RNU7-55P, ENSG00000232480, LINC02266, AC021491.1, LINC01558, MEG3, GP1BB, YPEL1, AC011491.3, ENSG00000253111, ENSG00000279557, AC006449.1, ENSG00000179899, AC026367.3, PLAT, MTMR2, ENSG00000247699, SLC12A9, ENSG00000220347, LINC00615, KLHL18, AL354760.1, RNF19B, SPIN4, RNF20,
CHRM3-AS2, BUD13-DT, RPL7L1, OARD1, DALRD3, ENSG00000214369, ENSG00000259347, ENSG00000228161, ENSG00000260774, CPN2, SCO2, BTF3L4, RNU6-678P, ENSG00000250629, FBXL17, PDZRN3, ENSG00000233473, LOC105371129, AC018552.3, TEX38, KDSR-DT, NUDT22, AC090116.1, AC003991.1, ZNF532,
NEBL, SZT2, B3GALT5-AS1, BCO1, SKA3, AL357078.2, RPL35P1, NEURL1, OR7E14P, ENSG00000228624, LOC101929308, ERP44, TSPAN12, TSPAN8, ZNF426-DT, ACADM, C1orf220, MRPL3, LINC01583, MSL3, CNNM3, GPR20, EIF4A3, EIF1AD, SMIM29,
LRRC57, RAD51D, GORASP2, IFT57, RELL1, LINC01767, CHID1, SRSF10, AL161640.1, ERCC8, AC011939.2, TBC1D4, CAPN1, CTNNA1, LINC02072, ENSG00000224063, TACC1, RAD52, MYBPH, TEDC1, ARL6IP5, AC008897.3, FFAR2, ZNF500, RN7SL749P,
LOC105374088, FZD8, LINC02288, AC009120.4, ENSG00000279045, AL158152.2, C9orf85, APELA, MPG, MPV17, PPP3CB, RNU6-37P, WDR93, GGCT, KLK15, AC076968.1, ENSG00000204188, MAPK12, CCDC188, NSUN3, ENSG00000231404, PYROXD2, RPL6P2, ENSG00000213137, ABHD17C,
LOC105370473, RBMS3-AS2, IER2, AL356859.1, PKM, ARHGAP23, IFT80, ENSG00000283367, PCYT1A, CNIH4, PTPRJ, ZFYVE27, PHC1, GPM6A, STX1B, CYP3A4, NLE1, RNU5A-8P, LINC01398, AC010328.1, ENSG00000229256, VPS51P5, ENSG00000251636, LOC100996437, SLC8A2,
NOB1, DCTPP1, TTC29, ACVRL1, PKD1L1, ZNF439, ENSG00000240050, AC098934.4, INTS12, TRMT10A, AL021707.5, XRCC5, ENSG00000235363, AC111149.2, AC013549.4, ENSG00000283043, JAG2, FAM168B, PCDHAC1, ENSG00000258570, ENSG00000270868, AC018511.2, ZNF280A, CCNH, ZNF833P,
ENSG00000283554, PKNOX1, PPP2R1B, CENPUP2, PSMC2, BAZ1A-AS1, MRPS28, LINC00857, ENSG00000213721, SHC1, MIR3661, LOC124900223, KRT19P2, TRAV35, ZNF629, SCARB2, ALOXE3, ASPNAT, RNU7-97P, PRSS3, SYN2, APOC1P1, ENSG00000231335, HCG27, ENSG00000249572,
KRT8P18, ENSG00000249270, AC013549.3, RPS21P7, ENSG00000255104, LINC01179, ENSG00000215110, ENSG00000237380, RPS6KB1, ENSG00000235115, POLL, PCID2, NOMO1, NMRAL1, IPO13, MED12, AC074099.1, TFCP2, SVOPL, CEP55, RAB11B, RPSAP74, ENSG00000234159, GATA4, ATG2B,
AL355773.1, ABCG8, CDC25A, LUARIS, UNC119, ZNF185, RAPGEFL1, RPL11P4, MIR6790, SQLE, LAP3, LINC00664, MILR1, TMEM108, HLA-DRA, TMEM219, CDHR3, TGFBR3, DPY19L2P2, TMEM69, GJA1, PRKG1, SDS, ENSG00000278708, ZBP1,
ENSG00000235035, RNU6-40P, EPM2A-DT, REEP3, KCTD18, AC068205.2, MIR326, GALNT8, ENSG00000234548, APOBEC3C, ZNF329, SFT2D3, WDR20, GPX3, PLEKHA6, LOC101926907, ENSG00000251151, RAB42, ENSG00000232118, RPL13AP27, TM9SF3, LRRC63, PPP1R26-AS1, MCTS2, TRIM23,
SPATA2L, AL590714.1, RASAL1, NMT1, SFI1, RNF10, CNOT11, MNMIP1, RNU6-492P, AC092067.1, TEX9, ZBTB5, C20orf204, ENSG00000277922, NCBP2AS2, ACKR4, ENSG00000273472, WDR11-DT, AVPR1B-DT, ENSG00000253553, STX2, NECTIN1-AS1, MAP3K4, PLAGL1, AL445490.1,
ADPGK-AS1, FOXP4, RN7SL836P, TNFSF13, CDKN1C, AC008641.1, ZNF658, ENSG00000269032, ENSG00000255507, AL357314.1, ENSG00000267082, LINC02140, ANGPT2, HLA-DMB, LOC105373418, OSTC, AC006458.1, G6PD, LINC02043, TMEM14B-DT, NUP58, ENSG00000231793, OR5AK2, RNU6-584P, OR7E101P,
RNU1-103P, LOC124905170, PARD6G-AS1, AL158847.1, MTCO3P35, BCHE, PIP5K1A, LUC7L, BBX, PAFAH1B3, NUP37, FAM169BP, ENSG00000229970, EME2, CBLC, TLE2, OR6T1, AL023803.3, PTGES2, SCAF11, ENSG00000236527, ABRACL, PIERCE1, TSC22D1-AS1, ESR2,
AL160313.1, ADIPOR2, ENSG00000271727, AMDHD2, MEGF9, AC004233.2, TUBB3P1, TACR2, CYFIP1, ENSG00000245526, INSL5, AC120498.6, KIAA1755, DAXX, ENSG00000229143, FOXO1, DKK2-AS2, LOC100287148, SDCCAG8, ENSG00000237704, LINC01876, KCTD8, SLC19A1, LOC124902280, RNF38,
OGFR-AS1, HMG20A, ENSG00000242390, TP53I13, MRPS31P5, LINC00426, ADAT1, BEND6, MNS1, SKIC3, ZNF235, NDUFA3, PTCH2, ENSG00000242552, FRS2, SCARNA14, ZNF644, KLF2P2, ENSG00000226149, SUMO1, NR2C2AP, CLDN7, ENSG00000266978, MRPS21, ENSG00000232783,
MIR889, CA8, AC022182.1, BLOC1S3, AL022157.1, MIR3680-1, AC103564.1, ENSG00000270332, MIR1279, BDH2, ELANE, TRIM4, ENSG00000272006, FRS3, CNGB1, ENSG00000258650, ENSG00000276089, EMC4, AC127522.1, RNU6-1010P, AL162258.2, ENSG00000224579, TLK1, INPP5A, ENSG00000280291,
AC093766.1, NBR1, FGF18, NRIP3-DT, AC025031.4, GMPR2, ZNF286B, AC127024.2, RNU6-554P, VDAC1P9, NAA16, RAB3IP, SCN4B, WNK4, RGCC, SRCIN1, CALM1, TWIST1, AL589923.1, KDSR, SH3GL2, LOC105377134, ENSG00000279283, LILRB2, RBMX2,
MYO7A, STRN, CENATAC, LINC02268, APBA3, ALDH18A1, ENSG00000251513, COL8A2, SYPL1P1, FBXO21, CFAP53, METTL9, ENSG00000279759, NT5C3B, GOLGA2, ELOB, ABCA9-AS1, ACOX3, SLC38A3, SEMA6A-AS1, FGFR3, ZC3HAV1L, TMEM25, PPP6R1, ENSG00000279392,
ENSG00000253670, SNORA13, METTL17, MCAT, ENSG00000267570, FGF21, GARIN5A, MEMO1P4, ALG8, ENSG00000186301, AC078909.1, FBXL13, CDC45, SNHG3, ENSG00000265863, IDE, ZNF483, EIF5A, ENSG00000218582, LGALS9, MYT1L, USP45, SNORD12B, PHYHD1, ENSG00000239413,
AIF1, IGSF9, ARTN, BRAP, CPB1, AL160411.1, AC026333.3, AP006547.1, AC108704.1, ZNF580, ABCC9, LINC02537, TMOD3, AL354811.1, PDS5B, ENSG00000183308, TRARG1, CDC20, GMFB, ROBO2, LSM2, AC055717.2, ST13P12, AC024575.1, TRIM44,
LRRC14B, USP48, HERC3, ENSG00000237166, LINC00652, PI4K2A, AL139288.1, AC009097.4, ENSG00000236165, MARK2P13, ENSG00000271048, HIGD2B, ADAMTS7P4, TIMMDC1, SNORD77B, AC083806.2, VAV2, B2M, LOC100506444, PRRT1, FSIP1, LINC00523, FAM86KP, GPR180, MAP2K2,
AC002059.1, KC6, LINC02236, AC090150.2, LOC102723324, RDM1, TBC1D22A, ENSG00000279300, FLNC-AS1, RPL21P31, DEFB122, GASK1B-AS1, ZBTB38, ENSG00000235286, LOC105372321, RNF32, STEEP1, ENSG00000279455, DYNLT2B, ENSG00000214428, MDGA1, EPM2AIP1, SUSD2, MT-TQ, ZNF689,
ENSG00000280607, AL139099.4, VCF2, STARD4-AS1, CACTIN-AS1, SCRN1, HYOU1, PHB2, DUSP23, ADAMTS16, ENSG00000235052, AL138694.1, SVBP, PALMD, AP002893.1, AFF4, UBXN7, ZMYND8, GMIP, G0S2, EEF1AKMT2, CTH, UQCRB-AS1, LIMK2, PPP1R13B,
LINC03052, ZNF266, LINC00870, OR6N2, LINC02985, FOCAD, RN7SL305P, ENSG00000241067, XRCC3, ACTR3, ENSG00000224614, RN7SL371P, RPL9P15, MIR4284, MICU1, CBFA2T3, TMEM182, ABHD17A, ENSG00000203709, RPL21P91, MORN4, PPP3CC, KRT2, ASB6, ENSG00000259108,
MIR1205, ZHX1-C8orf76, DEGS2, ENSG00000255267, ENSG00000267654, TIMM21, ENSG00000283147, PPIL3, TRIB3, AC103769.1, AL359715.3, DAP, AL023806.1, LOC389602, RBMX, VKORC1, SKP1, RASA2, HNRNPH2, LOC107985020, LINC01310, BRF1, AC078929.1, C6orf118, TIMELESS,
AL161668.1, PARP3, ENSG00000251079, AJ009632.2, ANKRA2, ATAD1, HDX, RPL10, ENSG00000260081, DMKN, APP, ATG16L1, BLOC1S5, SPRING1, C1orf162, AQP5-AS1, DNTTIP1, AC027449.1, AC113361.1, ATP5MC3, ENSG00000267360, LINC02055, CCNA2, HTR3E-AS1, CD151,
ENSG00000283623, IFIT3, AL050403.2, PIBF1, ANTKMT, RPS4XP15, MIR7153, PAN3, AC023137.1, ENSG00000227589, TNS1, PRELP, LINC01761, EAF1, CD79A, AC136475.7, ENSG00000280367, CALR, RNVU1-2, POFUT2, LRRIQ3, AC015802.1, ZFAND2A-DT, MIR8065, ATR,
C14orf93, ENSG00000216621, LINC01914, TMC7, CNRIP1, RPL21P116, LUZP1, MASP1, ZNF862, MPDZ, TXNRD2, LINC02889, MIR5689HG, NT5DC2, TIMM8B, WDR44, ENSG00000227803, ARID5B, ENSG00000259786, AP001267.2, ENSG00000279176, NIPA1, ZNF621, RNU6-1332P, OLFM1,
KLHL2, ZNF311, ENSG00000257803, LOC124900220, SNORA29, ENSG00000276486, ENSG00000272384, ZNHIT1, U95743.1, ENSG00000219529, MCF2L, CHRD, TMPRSS6, RNF212, FAM234A, TC2N, TCEA3, AL139317.3, RPL5P28, GTF3C2, KLRD1, RNU6-323P, TOX4, SAMD12, SLC4A1AP,
ATXN2-AS, NAPA, SCYL1, LINC02945, RPS6KA1, ENSG00000261427, RNU7-140P, ENSG00000251940, PRH1-PRR4, ENSG00000214534, ENSG00000240132, ENSG00000205794, SPRYD3, COXFA4, TRAPPC13, TMEM97, PRMT1, ACSL5, NRN1, FAM86C1P, AL603839.1, DAB1, NKX6-1, TUBB4B, ENSG00000269095

Factor: KDM1A (lysine demethylase 1A)
